# PD233101

Organism: Homo sapiens
Source: Probes & Drugs

Targets (12):
- CYP2C19 (cytochrome P450 family 2 subfamily C member 19): biochemical pActivity 5.65
- ALDH1A1 (aldehyde dehydrogenase 1 family member A1): biochemical pActivity 4.7
- HTT (huntingtin): biochemical pActivity 4.45
- MEN1 (menin 1): biochemical pActivity 5.75
- NPSR1 (neuropeptide S receptor 1): biochemical pActivity 4.6
- CYP2C9 (cytochrome P450 family 2 subfamily C member 9): biochemical pActivity 5.05
- KMT2A (lysine methyltransferase 2A): biochemical pActivity 4.2
- LMNA (lamin A/C): biochemical pActivity 5.05
- MAPT (microtubule associated protein tau): biochemical pActivity 4.5
- CYP1A2 (cytochrome P450 family 1 subfamily A member 2): biochemical pActivity 5.05
- RORC (RAR related orphan receptor C): biochemical pActivity 5.0
- CYP3A4 (cytochrome P450 family 3 subfamily A member 4): biochemical pActivity 5.9
